facial palsy
Homo sapiens, Harmonizome dataset HPO Gene-Disease Associations

Link: http://compbio.charite.de/hpoweb/showterm?id=HP:0010628
Set type: phenotype
Association: gene-phenotype associations by mapping disease genes to disease phenotypes
Measurement: association by data aggregation

Genes (101):
- ABCA1 (ATP binding cassette subfamily A member 1)
- ACADS (acyl-CoA dehydrogenase short chain)
- ACTA1 (actin alpha 1, skeletal muscle)
- ADA2 (adenosine deaminase 2)
- AGRN (agrin)
- AMER1 (APC membrane recruitment protein 1)
- ANKH (ANKH inorganic pyrophosphate transport regulator)
- ANO5 (anoctamin 5)
- ASAH1 (N-acylsphingosine amidohydrolase 1)
- BAG3 (BAG cochaperone 3)
- BIN1 (bridging integrator 1)
- BMS1 (BMS1 ribosome biogenesis factor)
- CAPN3 (calpain 3)
- CHD7 (chromodomain helicase DNA binding protein 7)
- CHKB (choline kinase beta)
- CHRNB1 (cholinergic receptor nicotinic beta 1 subunit)
- CHRNE (cholinergic receptor nicotinic epsilon subunit)
- CLCF1 (cardiotrophin like cytokine factor 1)
- CLCN7 (Cl-/H+ antiporter 7)
- COL6A1 (collagen type VI alpha 1 chain)
- COL6A2 (collagen type VI alpha 2 chain)
- COL6A3 (collagen type VI alpha 3 chain)
- CRLF1 (cytokine receptor like factor 1)
- DCTN1 (dynactin subunit 1)
- DES (desmin)
- DMPK (DM1 protein kinase)
- DNA2 (DNA replication helicase/nuclease 2)
- DNM2 (dynamin 2)
- DOK7 (docking protein 7)
- DPM2 (dolichyl-phosphate mannosyltransferase subunit 2, regulatory)
- EYA1 (EYA transcriptional coactivator and phosphatase 1)
- FKRP (fukutin related protein)
- GAN (gigaxonin)
- GFPT1 (glutamine--fructose-6-phosphate transaminase 1)
- GJA1 (gap junction protein alpha 1)
- GJC2 (gap junction protein gamma 2)
- GMPPB (GDP-mannose pyrophosphorylase B)
- HOXB1 (homeobox B1)
- LARGE1 (LARGE xylosyl- and glucuronyltransferase 1)
- LRP4 (LDL receptor related protein 4)
- LRP5 (LDL receptor related protein 5)
- MEGF10 (multiple EGF like domains 10)
- MGME1 (mitochondrial genome maintenance exonuclease 1)
- MTM1 (myotubularin 1)
- MTMR2 (myotubularin related protein 2)
- MTRFR (mitochondrial translation release factor in rescue)
- MUSK (muscle associated receptor tyrosine kinase)
- MYH7 (myosin heavy chain 7)
- NEB (nebulin)
- NF2 (NF2, moesin-ezrin-radixin like (MERLIN) tumor suppressor)
- NOD2 (nucleotide binding oligomerization domain containing 2)
- PABPN1 (poly(A) binding protein nuclear 1)
- PEX1 (peroxisomal biogenesis factor 1)
- PEX10 (peroxisomal biogenesis factor 10)
- PEX11B (peroxisomal biogenesis factor 11 beta)
- PEX12 (peroxisomal biogenesis factor 12)
- PEX13 (peroxisomal biogenesis factor 13)
- PEX14 (peroxisomal biogenesis factor 14)
- PEX16 (peroxisomal biogenesis factor 16)
- PEX19 (peroxisomal biogenesis factor 19)
- PEX2 (peroxisomal biogenesis factor 2)
- PEX26 (peroxisomal biogenesis factor 26)
- PEX3 (peroxisomal biogenesis factor 3)
- PEX5 (peroxisomal biogenesis factor 5)
- PEX6 (peroxisomal biogenesis factor 6)
- POLG (DNA polymerase gamma, catalytic subunit)
- POLG2 (DNA polymerase gamma 2, accessory subunit)
- POMT1 (protein O-mannosyltransferase 1)
- POMT2 (protein O-mannosyltransferase 2)
- PTDSS1 (phosphatidylserine synthase 1)
- RAPSN (receptor associated protein of the synapse)
- RYR1 (ryanodine receptor 1)
- SALL4 (spalt like transcription factor 4)
- SELENON (selenoprotein N)
- SEMA3E (semaphorin 3E)
- SH3TC2 (SH3 domain and tetratricopeptide repeats 2)
- SIX1 (SIX homeobox 1)
- SIX5 (SIX homeobox 5)
- SLC12A6 (solute carrier family 12 member 6)
- SLC25A4 (solute carrier family 25 member 4)
- SLC52A2 (solute carrier family 52 member 2)
- SLC52A3 (solute carrier family 52 member 3)
- SLC6A8 (solute carrier family 6 member 8)
- SMCHD1 (structural maintenance of chromosomes flexible hinge domain containing 1)
- SOST (sclerostin)
- SPEG (striated muscle enriched protein kinase)
- STAC3 (SH3 and cysteine rich domain 3)
- SUCLA2 (succinate-CoA ligase ADP-forming subunit beta)
- TAFAZZIN (tafazzin, phospholipid-lysophospholipid transacylase)
- TCIRG1 (T cell immune regulator 1, ATPase H+ transporting V0 subunit a3)
- TGFB1 (transforming growth factor beta 1)
- TK2 (thymidine kinase 2)
- TPM2 (tropomyosin 2)
- TPM3 (tropomyosin 3)
- TRIM32 (tripartite motif containing 32)
- TRPV4 (transient receptor potential cation channel subfamily V member 4)
- TTN (titin)
- TUBB3 (tubulin beta 3 class III)
- UBA1 (ubiquitin like modifier activating enzyme 1)
- VCP (valosin containing protein)
- ZC4H2 (zinc finger C4H2-type containing)
